Gene list: uniporter
Organism: Homo sapiens
Source: Harmonizome dataset GeneRIF Biological Term Annotations
Set type: biological term
Association: gene-biological term associations from literature-supported statements describing functions of genes
Measurement: association by literature curation

Genes (9):
- C1QBP (complement C1q binding protein)
- MCL1 (MCL1 apoptosis regulator, BCL2 family member)
- MCU (mitochondrial calcium uniporter)
- MCUB (mitochondrial calcium uniporter dominant negative subunit beta)
- MICU1 (mitochondrial calcium uptake 1)
- MICU2 (mitochondrial calcium uptake 2)
- MIR25 (microRNA 25)
- PDIA3 (protein disulfide isomerase family A member 3)
- SMDT1 (single-pass membrane protein with aspartate rich tail 1)
